L-methionine cycle
Mus musculus, Gene Ontology annotations

A cyclic series of interconversions involving S-adenosyl-L-homocysteine, L-homocysteine, L-methionine and S-adenosyl-L-methionine (SAM). Couples utilization of the methyl group of SAM with recycling of the homocysteinyl group and regeneration of L-methionine.

Identifier: GO:0033353
Synonyms: activated methyl cycle; S-adenosylmethionine cycle; SAM cycle
Parent terms: is a L-methionine metabolic process; is a modified amino acid metabolic process; is a purine ribonucleoside metabolic process; is a S-adenosylmethionine metabolic process; is a homocysteine metabolic process
Aspect: biological process
Evidence codes: IBA biological aspect of ancestor; IDA direct assay; IEA electronic annotation; IMP mutant phenotype; ISO sequence orthology; ISS sequence or structural similarity

Genes annotated directly (10):
- Adi1 (acireductone dioxygenase 1): involved in, IEA; ISS; IBA; ISO
- Ahcy (S-adenosylhomocysteine hydrolase): involved in, IBA
- Ahcyl1 (S-adenosylhomocysteine hydrolase-like 1): involved in, IBA
- Ahcyl2 (S-adenosylhomocysteine hydrolase-like 2): involved in, IBA
- Apip (APAF1 interacting protein): involved in, IEA; ISS; IBA; ISO
- Enoph1 (enolase-phosphatase 1): involved in, IEA; ISS; IBA; ISO
- Gnmt (glycine N-methyltransferase): involved in, IDA PMID:15340920; IEA; ISO
- Mri1 (methylthioribose-1-phosphate isomerase 1): involved in, IBA; IEA; ISO
- Mtap (methylthioadenosine phosphorylase): involved in, IBA; IEA
- Mtrr (5-methyltetrahydrofolate-homocysteine methyltransferase reductase): involved in, IMP (occurs in heart) PMID:17369066
